Therapeutic Target Database, successful target

Drugs by highest clinical status
Approved: Darbepoetin alfa (agonist); Epoetin alfa (agonist); Methoxy polyethylene glycol-epoetin beta (activator); RHuEPO (stimulator)
Phase 3: ErepoXen (agonist); Epoetin zeta (modulator); Hematide (agonist)
Phase 2: Cibinetide (agonist)
Discontinued in Phase 2: GlycoPEGylated erythropoietin (modulator)
Terminated: Albupoietin (modulator)
Investigative: BBT-009 (stimulator); EPO peptide mimetics (modulator); Nova-EPO (modulator); EPO-derived peptide (modulator); Erythropoietin (stimulator); P-1116 (stimulator); PT-401 (stimulator); BBT-021 (stimulator); PEG-EPO (stimulator); 3,5 DIBROMOTYROSINE (inhibitor)

Function: Mediates erythropoietin-induced erythroblast proliferation and differentiation. Upon EPO stimulation, EPOR dimerizes triggering the JAK2/STAT5 signaling cascade. In some cell types, can also activate STAT1 and STAT3. May also activate the LYN tyrosine kinase. Receptor for erythropoietin.
Class: Cytokine receptor
Synonyms: Full-length form; EPO-R
Gene: EPOR
Target: Erythropoietin Receptor (EPOR)
